GO term: developmental process involved in reproduction
Species: Sus scrofa
Database: Gene Ontology annotations
Description: A developmental process in which a progressive change in the state of some part of an organism, germline or somatic, specifically contributes to its ability to form offspring.
Identifier: GO:0003006
Parent terms: is a reproductive process; is a developmental process
Child terms with annotated genes: antral ovarian follicle growth (4); cumulus cell differentiation (2); ovarian follicle atresia (1); oocyte growth (1); oocyte maturation (11); acrosome assembly (18); Mullerian duct regression (1); maternal placenta development (9); germ cell development (170); spermatogenesis (233); sperm axoneme assembly (24); sperm individualization (1); oocyte construction (6); oocyte axis specification (6); gonadal mesoderm development (1); sex determination (11); sex differentiation (98); oocyte differentiation (21); Leydig cell differentiation (1); genitalia morphogenesis (5); oviduct epithelium development (1); development of animal secondary sexual characteristics (2); development of primary sexual characteristics (82); decidualization (8); sperm capacitation (22); spermatid differentiation (121); reproductive structure development (95); Sertoli cell differentiation (3); Sertoli cell fate commitment (1); prostate gland morphogenesis (1); cell differentiation involved in embryonic placenta development (4); prostate gland growth (3); prostate gland epithelium morphogenesis (1); epithelial cell differentiation involved in prostate gland development (1); uterus morphogenesis (3); paramesonephric duct development (2); sperm flagellum assembly (36); spermatid cytoplasm removal during spermiation of flagellated sperm (1)
Aspect: biological process
Further genes annotated only to more specific terms: 368
Evidence codes: IEA electronic annotation

Genes annotated directly: involved in, IEA (6):
BCL2L2, CSF1, DEDD, FEM1B, MKKS, NR0B1
